Organism: Homo sapiens
Source: Harmonizome dataset GeneSigDB Published Gene Signatures
Set type: PubMedID
Association: gene-PubMedID associations by PubMedID of publication reporting gene signature
Measurement: association by data aggregation

Genes (188):
SQLE, NFKBIA, RND3, LINS1, TBX3, LIF, CD34, ABCG5, CDH6, SF1, TRIM50, SOX9, ZNF655, FOXF2, ABCC2, DYRK1B, AGR3, LDAF1, THBD, FAM120B, ADPRM, SLC25A45, WFDC1, PLEKHG5, RHOBTB3,
HECTD4, KCNAB2, APC, CD44, ETV1, LRRC61, SLC15A2, PRSS12, NFAT5, POLG2, EXTL1, EDNRA, NKD2, CSGALNACT1, ALDH1A3, TFDP1, KRT8, MPST, FHL2, TMEM158, SMAP2, MASP1, FAM89A, ZC3H12A, FBXO32,
S1PR3, PHLDA1, ZNF285, PDE5A, ITGB8, BMP5, IL1R1, FANCC, RBM19, INHBA, NFIB, NPL, SOD2, TMPRSS15, CCL2, CXCL2, DHRS3, ARRDC2, IGF2, GOLGA8A, SPEN, VLDLR, PHC2, TULP3, PAPPA,
ANKRD1, RGCC, GOLGA4, CDH13, TNFAIP3, SPATA12, CCN4, ST3GAL1, CCL4L2, TDRP, RPL37, AKR1C1, TPD52L1, IQCK, MECOM, RUMY1, EIF4A2, STC1, ZNF638, NOTCH2NLA, ZC3H13, NFIX, CXCL1, AP1S2, PIM3,
EHF, GARNL3, SEMA3A, IPO4, MT1F, PREX1, VAT1L, IL6, FUT8, ANK2, NBL1, GABRA2, HHAT, QPCT, DMRTC2, COL1A1, TNC, MLPH, DHX37, GFOD3P, STXBP6, TNFRSF19, SCAMP5, GALNT15, PCDHB15,
PGM2, SYNPO2, PSD3, PRRX2, CLIP1, IFIT1, SERPINB1, DNA2, MTURN, NIN, CSRP3, PIK3C3, CDKN1C, EP400P1, NPAS2, MGMT, RALGAPA2, P3H3, TFAP2C, PIK3CD, SLC14A1, IL11, LMTK2, RAB27B, MGST2,
CSF2, POPDC3, SCN8A, CADM1, WNT5A, ARF1, TENT5C, SLC22A5, CCND1, SGMS2, SAT1, PRKAA2, ELMO1, WASF2, MT1X, LMAN1L, SPARC, TCIM, MEG3, DEF6, KCNJ5-AS1, SDC1, NR2F1, PITPNC1, RGP1,
FAABTP, CHD2, VAMP4, TAGLN, SLPI, B4GALNT4, LBP, GLRB, MT1E, AKR1B1, TNFSF10, FMO5, TFPI2

Gene list: 16365179-TableA3
Study: PMID:16365179
Link: http://genesigdb.org/genesigdb/signaturedetail.jsp?signatureId=16365179-TableA3
